GO term: negative regulation of defecation
Species: Mus musculus
Database: Gene Ontology annotations
Description: Any process that stops, prevents or reduces the frequency, rate or extent of defecation.
Identifier: GO:2000293
Parent terms: is a negative regulation of secretion; is a negative regulation of digestive system process; is a regulation of defecation
Regulates: negatively regulates defecation
Aspect: biological process
Evidence codes: ISO sequence orthology

Genes annotated directly (2):
- Crhr2 (corticotropin releasing hormone receptor 2): involved in, ISO
- Npsr1 (neuropeptide S receptor 1): involved in, ISO
